Organism: Xenopus tropicalis
Source: Gene Ontology annotations
Aspect: cellular component
Evidence codes: IEA electronic annotation

Genes annotated directly (1):
- rsph6a: part of, IEA

Further genes annotated to more specific terms (1):
rsph9

GO term: radial spoke
Protein complex that links the outer microtubule doublet of a 9+2 type ciliary or flagellar axoneme with the sheath that surrounds the central pair of microtubules. Composed of a stalk that attaches to each doublet microtubule and a globular structure (spoke head) that projects toward the central pair of microtubules.
Identifier: GO:0001534
Parent terms: is a protein-containing complex; part of axoneme
Child terms with annotated genes: radial spoke head (2)
